Organism: Homo sapiens
Source: Enrichr library Rummagene signatures
Set type: gene sets mined from supplementary tables of open-access papers
Resource: https://rummagene.com/

Labelled up (83):
- PSG7 (pregnancy specific beta-1-glycoprotein 7)
- ABHD14A (abhydrolase domain containing 14A)
- CBR1 (carbonyl reductase 1)
- CEACAM5 (CEA cell adhesion molecule 5)
- CEACAM7 (CEA cell adhesion molecule 7)
- ASL (argininosuccinate lyase)
- GPC1 (glypican 1)
- XBP1 (X-box binding protein 1)
- OBSL1 (obscurin like cytoskeletal adaptor 1)
- ATP6V1F (ATPase H+ transporting V1 subunit F)
- TSPO (translocator protein)
- ECM1 (extracellular matrix protein 1)
- FHL2 (four and a half LIM domains 2)
- MT1X (metallothionein 1X)
- RAB20 (RAB20, member RAS oncogene family)
- HOMER3 (homer scaffold protein 3)
- PSG6 (pregnancy specific beta-1-glycoprotein 6)
- UBE2C (ubiquitin conjugating enzyme E2 C)
- SNX7 (sorting nexin 7)
- IGFBP7 (insulin like growth factor binding protein 7)
- DKK3 (dickkopf Wnt signaling pathway inhibitor 3)
- KCNJ2 (potassium inwardly rectifying channel subfamily J member 2)
- PSG1 (pregnancy specific beta-1-glycoprotein 1)
- IRX5 (iroquois homeobox 5)
- AZGP1 (alpha-2-glycoprotein 1, zinc-binding)
- EDF1 (endothelial differentiation related factor 1)
- NQO1 (NAD(P)H quinone dehydrogenase 1)
- MMP1 (matrix metallopeptidase 1)
- S100A8 (S100 calcium binding protein A8)
- ACP1 (acid phosphatase 1)
- PAFAH1B3 (platelet activating factor acetylhydrolase 1b catalytic subunit 3)
- G0S2 (G0/G1 switch 2)
- S100A10 (S100 calcium binding protein A10)
- ECHDC2 (enoyl-CoA hydratase domain containing 2)
- PALMD (palmdelphin)
- PIH1D1 (PIH1 domain containing 1)
- TFPI2 (tissue factor pathway inhibitor 2)
- PPIB (peptidylprolyl isomerase B)
- MAST4 (microtubule associated serine/threonine kinase family member 4)
- RRAGD (Ras related GTP binding D)
- DYNLT1 (dynein light chain Tctex-type 1)
- FDX1 (ferredoxin 1)
- HLA-DQB1 (major histocompatibility complex, class II, DQ beta 1)
- PHYH (phytanoyl-CoA 2-hydroxylase)
- RHOBTB3 (Rho related BTB domain containing 3)
- HLA-DQB2 (major histocompatibility complex, class II, DQ beta 2)
- LGMN (legumain)
- CADM1 (cell adhesion molecule 1)
- PSG4 (pregnancy specific beta-1-glycoprotein 4)
- GSTP1 (glutathione S-transferase pi 1)
- SSR4 (signal sequence receptor subunit 4)
- CD9 (CD9 molecule)
- AK1 (adenylate kinase 1)
- CBR3 (carbonyl reductase 3)
- RGS5 (regulator of G protein signaling 5)
- PERP (p53 apoptosis effector related to PMP22)
- PHLDA2 (pleckstrin homology like domain family A member 2)
- NUP62 (nucleoporin 62)
- S100A9 (S100 calcium binding protein A9)
- EIF4EBP1 (eukaryotic translation initiation factor 4E binding protein 1)
- CYB5A (cytochrome b5 type A)
- SEC22B (SEC22 homolog B, vesicle trafficking protein)
- CEACAM6 (CEA cell adhesion molecule 6)
- PSG8 (pregnancy specific beta-1-glycoprotein 8)
- PSG3 (pregnancy specific beta-1-glycoprotein 3)
- CEACAM1 (CEA cell adhesion molecule 1)
- PSG9 (pregnancy specific beta-1-glycoprotein 9)
- KCNS3 (potassium voltage-gated channel modifier subfamily S member 3)
- TFF3 (trefoil factor 3)
- SLC67A1 (solute carrier family 67 member 1)
- SERPINA1 (serpin family A member 1)
- IGF1R (insulin like growth factor 1 receptor)
- ANPEP (alanyl aminopeptidase, membrane)
- LEPROTL1 (leptin receptor overlapping transcript like 1)
- SPINK1 (serine peptidase inhibitor Kazal type 1)
- PBLD (phenazine biosynthesis like protein domain containing)
- BCL2 (BCL2 apoptosis regulator)
- MT2A (metallothionein 2A)
- FLOT1 (flotillin 1)
- ARFIP2 (ARF interacting protein 2)
- COL1A1 (collagen type I alpha 1 chain)
- SLC25A16 (solute carrier family 25 member 16)
- SLC37A4 (solute carrier family 37 member 4)

Gene list: PMC8438179-DataSheet1.xlsx-WFA Up CoV NHBE Vs Mock NHBE-Unnamed 1
Study: PMC8438179
